# Brugada syndrome 9

Organism: Rattus norvegicus
Source: Alliance of Genome Resources disease annotations
Evidence codes: IEA electronic annotation

A Brugada syndrome that has material basis in heterozygous mutation in the KCND3 gene on chromosome 1p13.

Associated genes (1):
- Kcnd3 (potassium voltage-gated channel subfamily D member 3): implicated via orthology, IEA based on KCND3 (Hsa)

Identifier: DOID:0110226
Synonyms: BRGDA9
Parent terms: is a Brugada syndrome; is a autosomal dominant disease
